GO term: RSC-type complex
Species: Caenorhabditis elegans
Database: Gene Ontology annotations
Description: A SWI/SNF-type complex that contains a bromodomain containing-protein, such as yeast Rsc1 or Rsc4 or mammalian PB1/BAF180. The RSC complex is generally recruited to RNA polymerase III promoters and is specifically recruited to RNA polymerase II promoters by transcriptional activators and repressors; it is also involved in non-homologous end joining.
Identifier: GO:0016586
Synonyms: PBAF complex; Polybromo- and BAF containing complex; SWI/SNF complex B
Parent terms: is a SWI/SNF superfamily-type complex
Aspect: cellular component
Evidence codes: IBA biological aspect of ancestor; IEA electronic annotation

Genes annotated directly (1):
- pbrm-1 (Bromo domain-containing protein;HMG box domain-containing protein): part of, IEA; IBA
